Virilizing ovarian tumor
Homo sapiens, Enrichr library Rare Diseases AutoRIF ARCHS4 Predictions

Set type: genes associated with a disease
Resource: https://amp.pharm.mssm.edu/geneshot/

Genes (200):
RTN3, CFAP61, PNMA8A, CRACDL, ABHD2, CNGA4, ACVR1B, CADM2, CSH2, ZMYND11, KIF1A, SPATA18, CSHL1, LRRC46, DNAH12, CRY2, CFAP70, VGLL3, AKAP11, PTPRA, CLSTN3, MFSD2A, SERINC1, P2RX2, GRINA,
TRPV6, HERC1, ZNF664, PPP6R2, CLXN, PLEKHS1, RALGDS, PHF2, PLEKHA6, SLC43A2, AFF4, FAM168B, RAPGEF1, SAXO2, CYRIA, RAB6A, WDFY3, PAFAH1B1, CSH1, TRIM2, NSG2, AKAP6, CCDC17, CFAP43, PRRC2B,
LVRN, PAPPA, TERF2IP, DNAH3, ABCC5, CACNG4, FOXO4, KNDC1, CLASP2, ARHGAP21, SEPTIN3, PRKCE, PTPRT, PSG1, GTF2I, CTSF, YWHAG, GAS2L2, SCRN1, APBB1, SVEP1, MTMR4, RAB5B, FXYD6, SPAG9,
CNTN1, RUFY3, DCLK1, CFAP73, GTF2IP4, SNN, PPM1L, GDI1, VPS13C, ABR, ATP8A1, GSK3B, SYT7, EPB41L3, SPTAN1, DYNLL2, FAM168A, ARHGEF11, SECISBP2L, KIF5C, ARL8A, TUBA1A, SCARB2, ZFAT, GAS7,
NDFIP1, CLMN, HSD3B1, DTHD1, HECTD4, ATP6V0A1, IRF8, ATP9A, WDR82, KCTD12, APP, PSG9, ABAT, PTPRN2, NRCAM, C1orf87, KIDINS220, PSG8, FAM216B, DPYSL3, NMNAT2, NDRG4, CIRBP, UBXN10, HDAC5,
LDLRAD4, PACS2, OMG, SREBF2, C14orf132, GNB1, ADAM12, DNAH5, C7orf57, CHL1, VPS13D, RIMS3, BASP1, STXBP1, SYT11, AFDN, GPR78, PREPL, APC2, CRMP1, NGRN, STS, PAPPA2, PAGE4, IDS,
PSG11, DNAJB2, UNC93B1, DNAH9, CDHR3, PJA2, CALM1, CSRNP3, ANK2, TPPP3, NTSR2, PSG7, SV2B, MAPT, GNG2, CELF3, CFAP65, TRAK1, ENO2, TMT1A, RALGAPA2, TBC1D9, DDR1, TMOD2, GH2,
BAIAP3, MAPK8IP1, SLC35E2B, PSG3, INA, RTN1, RAB6B, P4HTM, IQSEC1, TUBB2B, KIF21A, RAB3C, PSG6, SESTD1, KIF1B, EPB41L1, RGL1, MAPRE3, PSG4, PTPRS, DPYSL5, KLC1, NCAM1, PNMA2, DDX17
